Gene set: GSK3B
Organism: Homo sapiens
Source: Harmonizome dataset KEA Substrates of Kinases
Set type: kinase
Association: substrate-kinase associations from low-throughput or high-throughput phosphoproteomics data
Measurement: association by data aggregation
glycogen synthase kinase 3 beta. The protein encoded by this gene is a serine-threonine kinase, belonging to the glycogen synthase kinase subfamily. It is involved in energy metabolism, neuronal cell development, and body pattern formation. Polymorphisms in this gene have been implicated in modifying risk of Parkinson disease, and studies in mice show that overexpression of this gene may be relevant to the pathogenesis of Alzheimer disease. Alternatively spliced transcript variants encoding different isoforms have been found for this gene.[provided by RefSeq, Sep 2009] (NCBI Entrez Gene Database, 2932)
Link: http://www.ncbi.nlm.nih.gov/gene/2932

Genes (594):
CLASP2, SIRT1, JMJD1C, MAP2K1, SCAF4, PPP1CA, ZMYND8, NCOA3, NSUN5, ELK1, FNBP4, DYNC1I1, ZNF335, SLC9A1, PPFIA3, COPA, PLEKHA6, CCNE1, NUP210, GIGYF2, NFATC3, SMAD4, LRP6, TAF2, PNISR,
DDX42, CRY2, PRKAR1B, SUGP2, SLC20A1, WTAP, CDK5, ZBED3, ODF2, CCNL1, LIFR, UBE2A, NFE2L2, KDM2B, DNM1, BRCA1, PALM, SMAD1, SYAP1, IRS2, USP10, DLGAP2, MYBL2, TCF20, CLASRP,
DDIT3, ASXL2, SYNPO, MUC1, RBL1, SNW1, BIN1, PHC3, ELK3, TCF3, SQSTM1, CSNK2A1, PCDH1, ARID4B, UIMC1, GSK3B, ETS1, UBE2E3, SNTA1, COIL, GSE1, SYN1, FUBP1, UBTF, SRSF5,
PPP1R16B, ATXN3, TP53BP1, ATN1, GCM1, NR1D1, EIF3B, RREB1, RPS6KB1, DMTN, SMARCC2, FOXM1, CHTF18, TELO2, OTUD7B, KCNMA1, ID2, REXO1, USP19, TP53, PELP1, AXIN1, SNAPC4, PPP1R2, BCL2L12,
PCYT1B, IFI16, H1-5, NOL4L, NEFH, BUB3, UBA1, SIN3A, JPH1, DNMT1, EIF4EBP1, HDAC4, CEP43, TERF2IP, PPIG, ORC1, PPARG, CUL3, NEUROD1, MN1, ZHX1, PSMA5, UNC13B, U2SURP, RIMS1,
TRERF1, SUFU, CREB1, CHEK1, MAP3K11, MAPK8, NFKB2, EPS15L1, RANBP2, TACC3, BORA, GRM5, RTN4, SOS1, GJA1, STRIP1, SFSWAP, MDM2, CCND3, DLGAP1, CREM, ACIN1, GFPT1, NUP214, HMGA1,
REST, USP20, BRD2, PLA2G4A, ESRRA, TOP2A, TPPP, PHF21A, SORBS3, PSMD1, MBP, MYLK, PHLPP1, CUX1, ZMYM2, PTEN, EIF4ENIF1, DAB2, POP1, AFDN, ZFP36, DES, BPTF, MICALL1, NEFM,
GTF2F1, NCOR2, TRA2B, RPS6KA1, CDC6, STAT5B, CACNB4, CIC, PAX3, DCP1A, CEBPE, SRRT, CLMN, POC5, TERF2, BCR, TPX2, PAXBP1, IL16, AR, DEAF1, ZFPM1, THOC2, CLOCK, TAF3,
CDC25A, RB1, BCL9, DCLK1, MAP4K4, ATXN7, AFF4, KHDRBS1, CRKL, SREBF1, THRAP3, TAL2, EIF2B5, YTHDC1, JUNB, RELB, IER3, SART1, CDH1, ADAM17, NOL3, NCF1, AAK1, SORBS1, PCIF1,
ARHGAP12, KCNAB2, GTSE1, SNRNP70, MCM2, TLK2, MYOCD, SNCAIP, KCTD15, DUT, DROSHA, MYCL, NIFK, RUNX1, IRS1, RAD18, MAP2, LIG1, NELFA, CDC27, RNPS1, NFATC2, CDK12, WRNIP1, HELZ2,
MAP1A, NUCLEOLIN, NUDT11, PRKAR2A, SSH1, CDC25B, STAT1, USP24, MEF2A, CTNND1, CDK13, PPP1R1A, STX7, GTF2IRD1, SOX11, CTR9, PCYT1A, WDFY1, ZC3HC1, RARA, MITF, E2F1, PPFIA1, TJP1, POLR2A,
MKI67, AKAP1, SF1, SNX33, HELB, TESK1, CHEK2, SPEN, DAXX, EMSY, CASP9, MARK2, BCL7C, EPB41L1, DSP, TPD52L2, GBF1, AFAP1, XPO6, CHRM2, TSC2, CAMK2G, WNT1, BAG3, RELA,
SRC, APP, ABL1, PCLO, MAPT, VHL, NCOA1, BRD3, STMN2, IKBKG, KLC2, PAK1, BICD2, TCEAL1, UTP20, PAK6, NEUROG2, GJB1, GRB10, TAF6, TCOF1, SRSF7, PRKAB1, NR5A1, DNM1L,
NFKB1, RBM14, PDLIM4, ZNF217, KDM6A, NR3C1, ANK2, GLCCI1, RASSF1, MYCBP2, MIER1, BMAL1, NPM1, HNRNPF, RPS3, SAFB2, SNAI2, STAT4, ABLIM2, PTTG1, GPHN, SMAD2, MSH6, SRCIN1, OPRD1,
ADD2, STMN1, POGZ, TJP2, LAT, PAK1IP1, HNRNPD, NCOR1, SPIB, MNX1, SMARCAD1, KRT8, CACNG2, HTR1B, ZYX, RANBP10, CNOT12, ESR1, RBBP6, LBR, TAOK1, CHAF1B, HNRNPH2, GOLGA2, CASKIN1,
HDLBP, APC, SMC4, APPL1, CDX2, SPAG5, CTNNA2, FLNA, FADD, RBM38, MYC, MYCN, PAK5, DYNC1LI1, CTTN, PTPN7, HDAC6, FOSL2, MARCKSL1, KANSL1, SRRM1, MDC1, CDKN1A, GYS1, HNRNPDL,
CTNNB1, MGA, CIITA, NCAM1, FLII, FBXO4, LRRFIP1, BICD1, ANK1, RPS6KA3, PRKCB, CHD4, COBL, NOTCH2, ISL2, KMT2A, FRAT1, SON, NACA, MAPK4, LIPE, POFUT4, LPCAT1, AHNAK, IGSF9B,
PCM1, ADCY6, RRBP1, ZMYM3, SFPQ, PLCB1, YLPM1, DAB1, ARHGEF12, PAPOLG, EIF4B, API5, CDK11A, BCAM, CCND1, HSF1, ARHGEF6, NFIC, SNPH, ABCB9, NMT1, RAPH1, ADRA2A, IRF2BPL, RPS6KA4,
YBX3, GATAD2A, NFRKB, RNMT, CALD1, STUB1, PLP2, DPYSL2, ARFGAP1, ITSN1, ANLN, AKAP8L, SGTA, DOCK7, PPP4R2, PPARGC1A, RBMX, EXO1, GTF3C1, ANAPC2, KIF1B, CTNND2, SLC4A10, CDKN1B, PCDH7,
RCAN1, KDM5A, CSTF2T, KLF5, MAP4, CABYR, MAPK8IP1, DCX, BCL2L11, FOXO1, UBR1, GRK2, HOMEZ, CBFA2T2, SRRM2, PRRC2A, ERCC5, SEC24B, AURKA, MAPKAPK2, ARHGAP31, CCND2, PRICKLE3, SGK1, MARCKS,
PITPNM1, PLEC, SYN3, CBLC, STAT3, PPP1R1B, BCL2, HELZ, RPAP1, TAL1, PRP4K, SMARCC1, GABBR1, CEBPA, SEPTIN5, PRKCE, MAP1S, TLE3, GRSF1, AMPH, LMO7, CXADR, RPA2, CNOT4, DCTN2,
RBL2, BCL2L1, ANAPC1, CEBPB, MED14, BLM, MCL1, ZBTB7A, GJC2, ATXN2L, DCTN1, HSPB8, LMNA, RPTOR, DPYSL3, NFE2L1, NFIA, PDX1, UNG, EHBP1, MAP1B, ACLY, CHD3, JUN, NDEL1,
CANX, SPTBN1, NACC1, SNAI1, KCNE1, ADRB2, PDS5B, NOC2L, ADD3, HBP1, AKT2, RAP1GAP, BAZ2A, SCML2, LMNB1, SRSF2, PHF12, LEF1, CAMK2D, KCNB1, ADD1, SLCO4A1, MKNK2, PSEN1, LARP4,
EPN1, ARHGEF2, CCDC6, ZBTB21, JUND, CACNA1E, DIDO1, MOBP, RXRA, MYB, BAX, AFF1, USF2, KAT5, BSN, TNKS, BCLAF1, ARID1A, PDE4B
